Disease: glutathione synthetase deficiency
Species: Rattus norvegicus
Database: Alliance of Genome Resources disease annotations
Description: An amino acid metabolic disorder characterized by the lack of glutathione production.
Identifier: DOID:0080699
Synonyms: deficiency of glutathione synthase; deficiency of glutathione synthetase; GSSD; INHERITED GLUTATHIONE SYNTHETASE DEFICIENCY; pyroglutamic acidemia; pyroglutamic aciduria
Parent terms: is a amino acid metabolic disorder
Child terms with annotated genes: glutathione synthetase deficiency with 5-oxoprolinuria (1); congenital nonspherocytic hemolytic anemia 6 (1)
Evidence codes: IEA electronic annotation

Associated genes (1):
- Gss (glutathione synthetase): implicated via orthology, IEA based on GSS (Hsa)
